neuromuscular junction development, skeletal muscle fiber (GO:0098529)
Mus musculus, miEAA, GO Annotations indirect mature

microRNAs (7):
- mmu-miR-124-3p
- mmu-miR-15a-5p
- mmu-miR-327
- mmu-miR-340-5p
- mmu-miR-539-5p
- mmu-miR-541-5p
- mmu-miR-706
